Organism: Homo sapiens
Source: Gene Ontology annotations
Aspect: biological process
Evidence codes: IDA direct assay

Genes annotated directly (1):
- PHF2 (PHD finger protein 2): involved in, IDA PMID:21532585

GO term: protein demethylation
The removal of a methyl group, from a protein amino acid. A methyl group is derived from methane by the removal of a hydrogen atom.
Identifier: GO:0006482
Synonyms: protein amino acid demethylation
Parent terms: is a protein dealkylation; is a demethylation
